Gene list: Aneurysmal bone cysts
Species: Homo sapiens
Database: Enrichr library Rare Diseases GeneRIF ARCHS4 Predictions
Set type: genes associated with a disease
Resource: https://www.ncbi.nlm.nih.gov/gene/about-generif

Genes (200):
CHAD SIRPA COL23A1 DMP1 MREG SFRP4 SOCS3 SLC43A2 CCRL2 ZMYND15 CEBPB ARHGAP31 CCL3L3 LACTB METRNL NPC2 LGMN TMEM106A SUSD6 TLR2 CXCL8 FTH1 RASL11A ADPRH SLC2A6
FCER1G GRN ENG PLEKHO2 CXCL3 LILRB4 TMEM51 STAB1 LHFPL2 CTSZ SERPINB2 CYP27B1 DSE TOM1 ADORA2A CAPG TYMP ARHGAP10 NIPAL4 GRAMD1A ACOD1 CD40 TICAM1 PLXDC2 RAB7B
CCL2 CSF1R TNIP1 MOB3C PLD3 MAN2B1 C1QA WI2-1896O14.1 SLC15A3 LACC1 DRAM1 ANGPTL7 GPR84 C1QC CXCL16 CD163L1 FMNL3 OSCAR INSIG1 MEPE FOLR2 BCL3 CMKLR1 ZC3H12A NEURL3
PLAUR SLC49A3 MAFB COL10A1 GPR68 TNFAIP2 PILRA SOD2 LILRB5 CTSK FLVCR2 NFKBIA CD68 CD163 ATP6V0D2 TYROBP NFKB2 LILRB2 MS4A4A ADAP2 CYP1B1 CLEC4E PFKFB3 IRF5 SGPP2
OMD TNF SPHK1 EMILIN2 ANKH PHEX IRAK2 CD83 TNIP3 ACP5 FCGRT IL1RN IL27 TM4SF19-DYNLT2B HCK PLEKHO1 PKD2L1 KYNU GPR132 COXFA4L3 RP11-443P15.2 CTSD CCKAR GPNMB CD84
RGL1 FUCA1 NRP2 DHX58 CDKN1A OLFML2B IER3 MMP14 IBSP CTSL RELB LILRB1 CD14 SIGLEC1 SP7 ATP6V1B2 CHST11 RNF19B IFIH1 CREG1 PIK3R5 ICAM1 IFI30 CLEC5A ADGRE2
NINJ1 IL1B GPR137B KCTD12 NPL PLK3 SLAMF7 C3AR1 NFKBIE SPSB1 FNIP2 MSC VSIG4 IL4I1 CD274 PTGS2 SLAMF8 SLC37A2 CD4 EHD1 CCR5 SRC CTSB TREM2 AMPD3
OCSTAMP CXCL14 SOST LGALS9 PSAP GNS FPR3 TNFRSF1B SIGLEC9 SQOR NR1H3 MMP19 PLA2G7 ANGPTL2 SOCS1 C5AR1 IL10 IFNGR2 TRAF1 CCR1 RNASE1 IL1R1 GM2A KMO FTL
